Sigma shRNA Library Results (Full List)
Homo sapiens, Enrichr library Enrichr Users Contributed Lists 2020

Set type: gene lists contributed by users
Resource: https://maayanlab.cloud/Enrichr

Genes (753):
AARSD1, ABCF3, ABHD6, ABR, ACE2, ACOT7, ACOX2, ACRV1, ACSF2, ACSL1, ACSL4, ACSS2, ACVR1, ADA, ADAM17, ADAM21, ADAMTS19, ADPRHL1, ADRB3, AEN, AFF4, AGA, AGK, AHI1, AHSG,
AIFM3, AIMP2, AK1, AKR7A2, AKR7A3, AKR7L, AKT2, AKT3, ALCAM, ALKBH5, ALPK2, ALPL, AMOTL2, ANG, ANGEL1, ANKFY1, ANKRD27, ANLN, ANP32B, AP1M1, AP4M1, APOL1, APOL2, AQP3, AR,
ARFIP1, ARHGAP1, ARHGAP18, ARHGAP22, ARHGAP31, ARHGEF10, ARHGEF10L, ARHGEF11, ARHGEF15, ARL13B, ARL5B, ARL6, ARMC2, ARPC3, ASAP2, ASAP3, ASPN, ATG10, ATOX1, ATP1A1, ATP1A2, ATP6V1E1, ATP6V1G3, ATP7B, ATXN10,
AXIN1, B4GALT3, BACE2, BBS7, BCL2L14, BCL6B, BECN1, BFSP2, BID, BIRC5, BMP1, BMPR1A, BRMS1, BTG3, CA2, CA4, CAB39L, CACNA1C, CACNA1E, CACNG8, CADM2, CALR, CAMK2A, CAMTA2, CAND2,
CAPN7, CARHSP1, CASKIN1, CBLC, CBX6, CCDC148, CCDC50, CCDC57, CCT3, CD209, CD2AP, CD33, CD4, CDC42EP3, CDC5L, CDK14, CDK17, CDKN1B, CDS2, CDYL2, CEACAM1, CEACAM5, CEACAM6, CEACAM7, CES1,
CES1P1, CES3, CFB, CGNL1, CHM, CHRNA9, CIB1, CKAP5, CLCA2, CLCN6, CLCN7, CLEC11A, CLIC4, CLIP3, CNIH3, CNTROB, CORO1B, COX11, CP, CPSF4, CRB3, CREBZF, CREM, CRLS1, CRYGS,
CSNK1G2, CTAGE1, CTAGE15, CTAGE4, CTAGE6, CTAGE8, CTAGE9, CTBP2, CTCF, CTLA4, CTRB1, CTRB2, CTSZ, CUEDC2, CUZD1, CXCL14, CXCR3, CYB5R1, CYB5R4, CYP11A1, CYP2C18, CYP2R1, CYP7A1, CYTH1, DAAM2,
DAGLB, DAP3, DBI, DBN1, DCAF4, DCAF4L1, DCAF4L2, DCTD, DCUN1D3, DCUN1D4, DDB1, DDX11, DDX11L8, DDX12P, DDX39B, DENND1B, DENND5B, DENR, DGCR2, DHX37, DICER1, DKK4, DNAH17, DNAI2, DNAJB7,
DNAJC19, DNASE2B, DOCK1, DRAP1, DRG1, DSCC1, DUSP26, DYNLL1, DYNLRB1, DYNLT1, EBNA1BP2, ECD, ECI1, EEF1D, EEF2, EEF2KMT, EIF4EBP2, EIF5, EIF5A, EIF5AL1, ENO1, ENO2, ENPP5, ENSA, EPB41L2,
EPB41L3, EPB41L4B, EPHX2, EPS8, ERGIC1, ERMP1, ESD, ESRRB, EXTL2, F3, FABP4, FAM124B, FAM86B1, FAM86B2, FAS, FBXO17, FBXO39, FIG4, FIGNL1, FLNC, FMO1, FNTA, FOXE3, FOXP4, FPGS,
FRAT1, FRAT2, FXYD5, GABBR1, GADD45A, GADD45G, GAL, GANAB, GCG, GCH1, GIPC1, GLG1, GLT8D2, GMDS, GNAT1, GNG2, GNS, GOLT1B, GPR151, GPR21, GPR27, GPX5, GREM1, GRP, GRPEL2,
GSS, GTF2H3, GTF3C2, GTF3C3, HCN3, HCRTR2, HDC, HESX1, HEY1, HEYL, HFM1, HIC1, HINT2, HMGA1, HMX3, HNF1B, HNF4A, HNRNPH2, HNRNPL, HOXA7, HOXB6, HOXB9, HOXC11, HOXD10, HRH2,
HSD17B4, HSD17B6, HSF5, HSPA12B, HSPA14, HSPA2, HSPA8, HTR3B, HYAL2, IFIT1, IFIT1B, IFT57, IKBKG, IL13RA1, IL38, IMPG2, INA, INPP5B, INTS7, IQGAP2, IRF5, IRGC, IRX2, ITGAV, ITGBL1,
ITIH5, IZUMO1, JMJD6, KANK3, KCNA10, KCNB1, KCNE2, KCNE3, KCNE4, KCNH1, KCNIP1, KCNJ13, KCNK10, KCNK7, KCNMB2, KCNN2, KCNQ1, KCNQ3, KCNS3, KCTD8, KDSR, KEAP1, KHDRBS3, KIF15, KIF3B,
KISS1R, KLF13, KLHDC4, KLHL28, KNTC1, KPNA2, KREMEN2, KRT6A, KRT6B, KRT6C, KRTAP13-2, KRTAP13-4, LARS2, LEAP2, LHX9, LIMD2, LINGO1, LITAF, LIX1, LMBR1L, LMO1, LOX, LPAR1, LPO, LRRC7,
LTA4H, LY6H, LYL1, LYZ, LYZL1, LYZL2, MAEA, MAGEB1, MAGEB2, MAGEB4, MAGI3, MAMDC2, MBIP, MBL2, MBOAT1, ME3, MED25, MEIS2, METRN, MGAT1, MIA2, MLANA, MLKL, MMP15, MMP2,
MMP28, MNAT1, MNDA, MOCS3, MORN4, MPPED2, MPZL1, MRGPRX2, MRGPRX3, MRGPRX4, MRPL17, MRPL19, MRPL23, MRPS5, MS4A13, MS4A2, MTA3, MTRR, MYL4, MYO1A, N4BP2L1, NACC1, NADSYN1, NAP1L4, NARF,
NCOA1, NELL2, NFASC, NFE2L1, NFX1, NHLRC2, NKX2-1, NKX3-2, NMI, NOBOX, NONO, NOP2, NOVA2, NPFFR2, NPNT, NR1D2, NR1I2, NR2E1, NR5A1, NSUN6, NTSR2, ODF2L, OPTC, OR1S1, OR1S2,
OR4D11, OR5V1, OVCH2, OXNAD1, P4HA2, PA2G4, PABPC4, PAK2, PAM16, PARK7, PAX4, PAX8, PBLD, PCDHGA3, PCYOX1L, PDCD5, PDE2A, PDE6C, PDE8A, PDILT, PDPN, PEG3, PEPD, PEX1, PGLYRP1,
PHF21A, PHYH, PIGH, PIP4K2A, PIPOX, PLAC8L1, PLP2, PNLDC1, PNLIP, PNMA1, PODXL, POGK, POLQ, POLR2G, POSTN, POU2F1, POU2F2, PPIA, PPIP5K2, PPM1H, PPOX, PPP2R2D, PROCA1, PRR5, PRRG4,
PRSS38, PRTG, PSG1, PSG3, PSG4, PSG6, PSG7, PSG8, PSG9, PSMB7, PSTK, PTDSS2, PTGER2, PTGES2, PTGES3L-AARSD1, PTGIS, PTMA, PTRH1, PYHIN1, RAB32, RAB35, RAB3A, RAB3GAP2, RAB40C, RAB42,
RAB7A, RAB8A, RACGAP1, RALYL, RANBP2, RAP2C, RAPGEF1, RARS2, RASIP1, RASSF6, RASSF9, RBPJL, RCBTB2, REC8, RER1, REST, RFTN1, RGS1, RIMS2, RIOK3, RNF145, RNF182, RNF41, RP1, RP2,
RPL19, RPS21, RPS6, RUNX1T1, SAR1B, SASH1, SATB1, SCAMP5, SCLT1, SCML2, SCRG1, SDC3, SEC23B, SEMA4G, SERPINA3, SERTAD1, SETBP1, SETD7, SFRP1, SGMS1, SHANK1, SHARPIN, SIGLEC6, SIX6, SKA2,
SLC13A2, SLC16A7, SLC18A2, SLC1A6, SLC25A13, SLC25A21, SLC25A22, SLC25A24, SLC2A10, SLC30A8, SLC32A1, SLC34A1, SLC35A2, SLC35C1, SLC38A7, SLC39A14, SLC45A2, SLC4A3, SLC4A7, SLC6A13, SLC6A4, SLC7A13, SLC7A3, SLC7A8, SLC9A9,
SLFN5, SMAD6, SMAGP, SMARCA5, SMARCD2, SMCR8, SMG7, SNAPC3, SNF8, SNRPB2, SNX15, SOX13, SPCS3, SPESP1, SPG21, SPRR2A, SPRR2B, SPRR2D, SPRR2E, SPRR2F, SPRR2G, SRF, SRP9, SRPRB, ST7,
STAG1, STAP1, STARD8, STEAP2, STEAP4, STOML1, STRBP, STXBP3, TAF1A, TAF3, TAGLN, TBX2, TCF4, TCF7L2, TCFL5, TCP11L1, TCTN2, TEAD3, TEAD4, TECTB, TEK, TGFB3, THAP1, TKTL2, TLX1,
TM4SF1, TM4SF4, TM7SF2, TMCO1, TMED1, TMED3, TMED7, TMED7-TICAM2, TMED9, TMEM139, TMEM145, TMEM154, TMEM184B, TMEM38B, TMEM41A, TMEM45A, TMPRSS15, TOM1, TPM2, TPP1, TPP2, TPSAB1, TPSB2, TPST2, TRIM17,
TRIM40, TSPAN2, TSSK2, TTC5, TTLL6, TUBA3C, TUBA3D, TWIST2, TYMS, UACA, UAP1L1, UBE2G2, UBL3, UQCRB, UQCRC2, UROC1, UROS, USF1, USP29, USP7, UTS2, UXS1, UXT, VGLL4, VIPR2,
VPS29, VPS39, VTI1A, WASF3, WDFY1, WDR75, WNT10B, WNT9A, WNT9B, XKRX, XRN1, YAP1, YTHDC2, ZBED5, ZBTB20, ZFP62, ZFPM2, ZFYVE28, ZG16, ZIC1, ZIC2, ZIC4, ZMAT1, ZMAT4, ZNF117,
ZNF212, ZNF260, ZNF32, ZNF324, ZNF324B, ZNF35, ZNF354A, ZNF397, ZNF408, ZNF418, ZNF436, ZNF444, ZNF490, ZNF595, ZNF654, ZNF708, ZNF716, ZNF718, ZNF726, ZNF728, ZNF732, ZNF780A, ZNF787, ZNF880, ZNF90,
ZNFX1, ZP1, ZSCAN2
